Organism: Bos taurus
Source: Gene Ontology annotations
Aspect: biological process
Evidence codes: IBA biological aspect of ancestor; IEA electronic annotation; ISS sequence or structural similarity

Genes annotated directly (4):
- ACTN1 (actinin alpha 1): involved in, ISS (occurs in skeletal muscle myoblast)
- MYOZ2 (myozenin 2): involved in, IBA; IEA
- CSRP3 (cysteine and glycine rich protein 3): involved in, IBA; IEA
- CAPN3 (calpain 3): involved in, ISS

Genes annotated directly: involved in, IEA (7):
- ACTN2 (actinin alpha 2)
- FLII (FLII actin remodeling protein)
- KRT19 (keratin 19)
- LMOD2 (leiomodin 2)
- MYOM2 (myomesin 2)
- MYPN (myopalladin)
- SIX4 (SIX homeobox 4)

Genes annotated directly: involved in, IBA (10):
- CSRP1 (cysteine and glycine rich protein 1)
- CSRP2 (cysteine and glycine rich protein 2)
- KRT8 (keratin 8)
- LOC515823 (keratin, type II cytoskeletal 8-like)
- MYOM1 (myomesin 1)
- MYOZ1 (myozenin 1)
- TNNT1 (troponin T1, slow skeletal type)
- TNNT2 (troponin T2, cardiac type)
- TNNT3 (troponin T3, fast skeletal type)
- WDR1 (WD repeat domain 1)

GO term: sarcomere organization
The myofibril assembly process that results in the organization of muscle actomyosin into sarcomeres. The sarcomere is the repeating unit of a myofibril in a muscle cell, composed of an array of overlapping thick and thin filaments between two adjacent Z discs.
Identifier: GO:0045214
Synonyms: sarcomere alignment; sarcomere organisation
Parent terms: is a actomyosin structure organization; part of myofibril assembly
